Organism: Mus musculus
Source: Gene Ontology annotations
Aspect: molecular function
Evidence codes: IBA biological aspect of ancestor; IDA direct assay; IEA electronic annotation; ISO sequence orthology; ISS sequence or structural similarity

Genes annotated directly (4):
- Brca2 (breast cancer 2, early onset): enables, ISO
- Ep300 (E1A binding protein p300): enables, IEA; ISO
- Kat2a: enables, IDA PMID:17325035; IBA; ISO
- Mcm3ap (minichromosome maintenance complex component 3 associated protein): enables, ISS; IEA; ISO

Genes annotated directly: enables, IBA (4):
- Kat6b
- Kat7
- Kat2b
- Kat6a

Further genes annotated to more specific terms (8):
Brd1 Brpf3 Crebbp Gtf3c4 Ing4 Jade1 Jade2 Meaf6

GO term: histone H3 acetyltransferase activity
Catalysis of the reaction: acetyl-CoA + histone H3 = CoA + acetyl-histone H3.
Identifier: GO:0010484
Synonyms: H3 histone acetylase activity; H3 histone acetyltransferase activity
Parent terms: is a histone acetyltransferase activity
Child terms with annotated genes: histone H3K14 acetyltransferase activity (10); histone H3K9 acetyltransferase activity (3); histone H3K18 acetyltransferase activity (3); histone H3K23 acetyltransferase activity (1); histone H3K4 acetyltransferase activity (1); histone H3K27 acetyltransferase activity (2); histone H3K122 acetyltransferase activity (1)
